Gene list: larval body morphology variant WBPhenotype:0000035
Species: Caenorhabditis elegans
Database: WormEnrichr library Phenotypes WormBase 2018
Set type: genes associated with a phenotype

Genes (14):
apl-1, dpy-14, dpy-17, emb-4, flh-1, glp-1, hmp-2, hmr-1, lev-11, nhr-60, sqt-3, srz-80, tbx-8, tbx-9
